Organism: Homo sapiens
Source: Harmonizome dataset HMDB Metabolites of Enzymes
Set type: metabolite
Association: protein-metabolite associations by manual literature curation
Measurement: association by literature curation

Genes (108):
- DGKI (diacylglycerol kinase iota)
- PLPP3 (phospholipid phosphatase 3)
- UNC13A (unc-13 homolog A)
- AWAT2 (acyl-CoA wax alcohol acyltransferase 2)
- ARHGEF28 (Rho guanine nucleotide exchange factor 28)
- PLCB3 (phospholipase C beta 3)
- ARHGEF2 (Rho/Rac guanine nucleotide exchange factor 2)
- DGAT2 (diacylglycerol O-acyltransferase 2)
- PLCG1 (phospholipase C gamma 1)
- PLCG2 (phospholipase C gamma 2)
- PRKCI (protein kinase C iota)
- GMIP (GEM interacting protein)
- PRKCG (protein kinase C gamma)
- PNPLA3 (patatin like domain 3, 1-acylglycerol-3-phosphate O-acyltransferase)
- DGKE (diacylglycerol kinase epsilon)
- PLPP1 (phospholipid phosphatase 1)
- DGAT2L6 (diacylglycerol O-acyltransferase 2 like 6)
- PLCE1 (phospholipase C epsilon 1)
- CDS2 (CDP-diacylglycerol synthase 2)
- KSR2 (kinase suppressor of ras 2)
- ROCK1 (Rho associated coiled-coil containing protein kinase 1)
- PRKD3 (protein kinase D3)
- PRKCD (protein kinase C delta)
- RASGRP4 (RAS guanyl releasing protein 4)
- MYO9B (myosin IXB)
- CDS1 (CDP-diacylglycerol synthase 1)
- RAPGEF2 (Rap guanine nucleotide exchange factor 2)
- PNLIPRP3 (pancreatic lipase related protein 3)
- DAGLB (diacylglycerol lipase beta)
- DGAT1 (diacylglycerol O-acyltransferase 1)
- PLCB4 (phospholipase C beta 4)
- LIPF (lipase F, gastric type)
- PNPLA2 (patatin like domain 2, triacylglycerol lipase)
- CDC42BPA (CDC42 binding protein kinase alpha)
- DGKA (diacylglycerol kinase alpha)
- SGMS2 (sphingomyelin synthase 2)
- PLEKHM1 (pleckstrin homology and RUN domain containing M1)
- ROCK2 (Rho associated coiled-coil containing protein kinase 2)
- ARHGAP29 (Rho GTPase activating protein 29)
- UNC13C (unc-13 homolog C)
- PLCH1 (phospholipase C eta 1)
- LIPC (lipase C, hepatic type)
- GAL3ST1 (galactose-3-O-sulfotransferase 1)
- CDC42BPG (CDC42 binding protein kinase gamma)
- PLEKHM3 (pleckstrin homology domain containing M3)
- ARAF (A-Raf proto-oncogene, serine/threonine kinase)
- PRKCH (protein kinase C eta)
- CEL (carboxyl ester lipase)
- PNLIPRP2 (pancreatic lipase related protein 2 (gene/pseudogene))
- TNS2 (tensin 2)
- PNLIPRP1 (pancreatic lipase related protein 1)
- STAC3 (SH3 and cysteine rich domain 3)
- AGK (acylglycerol kinase)
- AKAP13 (A-kinase anchoring protein 13)
- PRKD1 (protein kinase D1)
- PITPNM1 (phosphatidylinositol transfer protein membrane associated 1)
- PLCZ1 (phospholipase C zeta 1)
- PRKCA (protein kinase C alpha)
- PLCH2 (phospholipase C eta 2)
- DGKB (diacylglycerol kinase beta)
- PGS1 (phosphatidylglycerophosphate synthase 1)
- DEF8 (differentially expressed in FDCP 8 homolog)
- PRKCQ (protein kinase C theta)
- SLC27A1 (solute carrier family 27 member 1)
- LPL (lipoprotein lipase)
- MOGAT1 (monoacylglycerol O-acyltransferase 1)
- DGKH (diacylglycerol kinase eta)
- ARHGAP45 (Rho GTPase activating protein 45)
- RASGRP1 (RAS guanyl releasing protein 1)
- CIT (citron rho-interacting serine/threonine kinase)
- RAF1 (Raf-1 proto-oncogene, serine/threonine kinase)
- PLCD3 (phospholipase C delta 3)
- PLCD1 (phospholipase C delta 1)
- MOGAT3 (monoacylglycerol O-acyltransferase 3)
- PLCD4 (phospholipase C delta 4)
- LIPE (lipase E, hormone sensitive type)
- PCYT1A (phosphate cytidylyltransferase 1A, choline)
- AWAT1 (acyl-CoA wax alcohol acyltransferase 1)
- CHPT1 (choline phosphotransferase 1)
- PLPP2 (phospholipid phosphatase 2)
- PRKCB (protein kinase C beta)
- DGKQ (diacylglycerol kinase theta)
- PLCB1 (phospholipase C beta 1)
- CDIPT (CDP-diacylglycerol--inositol 3-phosphatidyltransferase)
- KSR1 (kinase suppressor of ras 1)
- DGKD (diacylglycerol kinase delta)
- LIPG (lipase G, endothelial type)
- SGMS1 (sphingomyelin synthase 1)
- UNC13B (unc-13 homolog B)
- PRKCZ (protein kinase C zeta)
- PNLIP (pancreatic lipase)
- TRPC6 (transient receptor potential cation channel subfamily C member 6)
- DGKG (diacylglycerol kinase gamma)
- RASSF1 (Ras association domain family member 1)
- VAV2 (vav guanine nucleotide exchange factor 2)
- PLCB2 (phospholipase C beta 2)
- CDC42BPB (CDC42 binding protein kinase beta)
- BRAF (B-Raf proto-oncogene, serine/threonine kinase)
- TRPC3 (transient receptor potential cation channel subfamily C member 3)
- RASGRP2 (RAS guanyl releasing protein 2)
- PRKD2 (protein kinase D2)
- DAGLA (diacylglycerol lipase alpha)
- PRKCE (protein kinase C epsilon)
- DGKK (diacylglycerol kinase kappa)
- VAV3 (vav guanine nucleotide exchange factor 3)
- MOGAT2 (monoacylglycerol O-acyltransferase 2)
- PNPLA4 (patatin like domain 4, phospholipase and triacylglycerol lipase)
- TRPC7 (transient receptor potential cation channel subfamily C member 7)

Gene list: DG(14:0/0:0/22:5n6)
Link: http://www.hmdb.ca/metabolites/HMDB55974
